Gene list: role of mef2d in t-cell apoptosis
Species: Homo sapiens
Database: Harmonizome dataset Biocarta Pathways
Link: http://cgap.nci.nih.gov/Pathways/BioCarta/h_mef2dPathway
Set type: pathway
Association: protein-pathway associations from curated pathways
Measurement: association by literature curation

Genes (30):
TRB CAPN2 HDAC1 CABIN1 PRKCB PPP3CA MEF2D CD3D LAT EP300 HLA-DRB1 LCK CD247 TRA CAMK2B PPP3CC HLA-DRA ZAP70 PLCG1 PTPRC NFATC1 CD3E CAPNS1 CD3G CD4
PRKCA PPP3CB FYN HDAC2 NR4A1
